# nicotinic acid receptor activity

Organism: Homo sapiens
Source: Gene Ontology annotations
Aspect: molecular function
Evidence codes: IBA biological aspect of ancestor; ISS sequence or structural similarity

Combining with nicotinic acid to initiate a change in cell activity.

Genes annotated directly (2):
- HCAR2 (hydroxycarboxylic acid receptor 2): enables, ISS; IBA
- HCAR3 (hydroxycarboxylic acid receptor 3): enables, IBA

Identifier: GO:0070553
Synonyms: niacin receptor activity
Parent terms: is a G protein-coupled receptor activity
